aldehyde oxidase activity
Homo sapiens, Gene Ontology annotations

Catalysis of the reaction: an aldehyde + O2 + H2O = a carboxylate + H2O2 + H+.

Identifier: GO:0004031
Parent terms: is a oxidoreductase activity, acting on the aldehyde or oxo group of donors, oxygen as acceptor
Child terms with annotated genes: pyridoxal oxidase activity (1); aryl-aldehyde oxidase activity (1)
Aspect: molecular function
Evidence codes: IBA biological aspect of ancestor; IDA direct assay; IEA electronic annotation; ISS sequence or structural similarity

Genes annotated directly (2):
- AOX1 (aldehyde oxidase 1): enables, IDA PMID:22279051; IDA PMID:26842593; IEA; ISS (has input all-trans-retinal); 1 more
- ADH7 (alcohol dehydrogenase 7 (class IV), mu or sigma polypeptide): enables, IDA PMID:9600267
